Gene list: bowing of the arm
Species: Homo sapiens
Database: Harmonizome dataset HPO Gene-Disease Associations
Description: A bending or abnormal curvature affecting a long bone of the arm. (Human Phenotype Ontology, HP_0006488)
Link: http://compbio.charite.de/hpoweb/showterm?id=HP:0006488
Set type: phenotype
Association: gene-phenotype associations by mapping disease genes to disease phenotypes
Measurement: association by data aggregation

Genes (19):
B2M, B3GALT6, CHST3, COL11A1, FGFR2, FLNA, FLNB, GDF5, HOXA11, MMP13, NPR2, P3H1, PCNT, POR, RECQL4, RNU4ATAC, SCARF2, SHOX, WNT7A
